# Propionic Acidemia

Organism: Homo sapiens
Source: PathWhiz, Enrichment Map gene sets

Genes (28):
ABAT, ACAA2, ACAD8, ACADM, ACADS, ACADSB, ACAT1, ALDH2, ALDH6A1, AOX1, AUH, BCAT1, BCKDHA, BCKDHB, DBT, DLD, ECHS1, HIBADH, HIBCH, HMGCL, HMGCS2, HSD17B10, IVD, MCCC1, MCCC2,
OXCT1, PCCA, PCCB

Identifier: PW000062
